Signature: FSH PATHWAY
Species: Homo sapiens
Database: PTMsigDB
Category: NetPath pathway sites

Proteins with sites that go up (10):
- MAPK14 (mitogen-activated protein kinase 14): T180 up; Y182 up
- RARA (retinoic acid receptor alpha): S219 up; S369 up
- AKT1 (AKT serine/threonine kinase 1): S473 up
- MTOR (mechanistic target of rapamycin kinase): S2481 up
- FOXO1 (forkhead box O1): S256 up; T24 up
- MDM2 (MDM2 proto-oncogene): S166 up
- PRKAA2 (protein kinase AMP-activated catalytic subunit alpha 2): T172 up
- GJA1 (gap junction protein alpha 1): S365 up; S368 up; S369 up; S373 up
- CREB1 (cAMP responsive element binding protein 1): S133 up
- FOXO3 (forkhead box O3): S253 up

Proteins with sites that go down (1):
- RPS6KB1 (ribosomal protein S6 kinase B1): S447 down; T444 down
